Phenotype: abnormal tendon sheath morphology
Species: Mus musculus
Database: Mouse Genome Informatics, Mammalian Phenotype annotations of single-gene genotypes
Description: any structural anomaly of the membrane that wraps around a tendon; it allows the tendon to stretch and prevents it from adhering to the overlying fascia; tendon sheaths consist of two layers: a fibrous layer, made of tight collagenous tissue, and a synovial layer; the synovial part of the tendon sheath consists of a visceral and parietal layer separated by synovial fluid, which keeps the tendon moist and lubricated
Identifier: MP:0030799
Synonyms: abnormal synovial tendon sheath morphology
Parent terms: is a abnormal tendon morphology

Genes whose perturbation gives this phenotype (2):
- Fbn1 (fibrillin 1): Fbn1<Tsk>/Fbn1<+> PMID:176891
- Mkx (mohawk homeobox): Mkx<tm1.2Jian>/Mkx<tm1.2Jian> PMID:20696843
